Thiothrix nivea DSM 5205: curated Gene Ontology annotations
Source: UniProt-GOA
Evidence codes: EXP inferred from experiment

homoserine O-succinyltransferase activity (molecular function, GO:0008899)
- metAS (Homoserine O-succinyltransferase): enables, EXP PMID:28581482
